Organism: Mus musculus
Source: DIANA-TarBase v9

Targets supported by HITS-CLIP (8):
Asb1 Clec2d Cltc Grsf1 P2ry10b Sem1 Tbl1xr1 Tsc22d2

microRNA: mmu-miR-704
